Organism: Homo sapiens
Source: ChEA3 tissue library, prostate
Content: genes co-expressed with the factor in samples of this tissue

Co-expressed genes (300):
ZNF134, ZNF582, ZBTB21, REST, TDRP, ZBTB34, ZNF654, DSC2, OCLN, ZFY, ZNF772, USP9Y, THRB, AP1G1, SHOC2, CLCN3, HDHD2, KIAA0232, CDC42SE2, AFF4, CCDC186, ZNF229, ZNF606, ZBTB43, ZNF132,
PBRM1, ATP11B, ZNF253, SERINC1, RYBP, UFL1, MOB1B, KDM7A, LARP1B, CPEB4, FOXO3, NFAT5, BMPR2, ZNF24, CTC-359D24.3, ZNF140, CCNC, CCNI, TAPT1, LATS1, ZNF84, ZNF518B, PLCB4, KIDINS220, METTL14,
MED13, USP47, RFX7, TMF1, SLC30A9, EPM2AIP1, DENND1B, RAB21, VEZT, APH1B, ZNF565, MEX3C, BPNT2, ZNF260, TMEM33, ZIK1, ZXDB, ZNF677, USP45, ZNF542P, ATP7A, FBXO30, CDC40, RLIM, ARK2N,
FNIP1, RELCH, RMND5A, TP53INP1, C9orf72, FRS2, USP7, CHIC1, TAF7, RP11-255H23.2, MYO6, FAM13B, FMR1, CDC37L1, ZNF721, BNIP3P27, PANK3, BCLAF1, SHTN1, SLAIN2, DNAJB14, ATOSA, MAST4, GUF1, LIN7C,
ZNF189, DENND4C, CREB1, ZNF597, TULP4, PDE10A, MAP2K4, HACD3, ZNF91, LUZP2, SNX25, ZNF776, FHIP2A, USP46, SCARB2, MINDY3, SEC24B, MORC3, CNST, ZXDA, XRN1, PHKB, ARRDC3, ZNF736, POLI,
SOCS6, SYNJ1, EIF1AY, NRIP1, LACTB, VPS37A, ZNF181, ANKEF1, IFNAR1, APPBP2, FZD3, TMEM144, SLFN5, SCAF8, TAB2, ZNF507, BLTP3B, SELENOI, UBXN2B, KIAA1143, PTPN13, PHLPP2, ZNF561, ZNF717, TMEM106B,
ZNF433, TTC3P1, DDX3Y, SLC1A1, NFXL1, RESF1, SESTD1, JMY, FAAH2, ATP8B1, ZNF610, SLX4IP, ST13, PCMTD1, ZNF528, ZNF93, STRBP, APPL2, USO1, ZNF148, EPC2, ZNF737, CNOT4, JAK2, RP1-37M3.8,
ZDHHC21, CYLD, TMEM41B, EXPH5, ZKSCAN2, GSPT1, PAFAH1B1, PIK3C2A, FBXL4, ZNF217, RNF141, METTL25, PPM1A, EAF1, VPS4B, RAB18, TMEM181, SYNRG, ACTR8, RAB11A, RAB39B, TARS3, SLK, MMAA, C21orf91,
WDR7, BDP1, SLC30A4, ZNF256, ZNF491, ZNF197, HELZ, STAM2, DSEL, GCNT7, SLC25A30, MARVELD2, RPL7P25, TIGD7, ZNF207, STEAP2, FNBP1L, DGKH, SRFBP1, PIAS1, GRIK1, WDR26, RNF38, MED23, PDZD8,
GSK3B, ZNF790, UBA3, PAK2, SP3, SPIN3, ZNF880, STX17, ELF1, RP11-624D20.1, MYRIP, DDX6, RCOR1, G3BP2, ADAM10, DYRK1A, RCHY1, CHM, ITGAV, IBTK, TBC1D9, PABPC5, ZNF81, MAP3K2, KLHL28,
GAREM1, SETD7, AIG1P1, MTRF1L, ZNF420, ZNF254, UBR1, ZDHHC2, CMTR2, NSUN3, IKZF5, FAM169A, ADNP, CPNE3, TRIP11, ZNF569, CCDC6, ZNF708, MOAP1, APC, SECISBP2L, ZNF625, CCNG2, UTP14C, RP11-576C2.1,
KLHL8, AIG1, RP11-689E3.2, SLC25A36P1, TET2, MINDY2, RANBP2, ZNF407, PHF10, HIVEP1, PJA2, ADAM9, ZNF286A, PELI2, EPB41L5, RBPJ, ARFGEF1, IREB2, UBE2D3, TRAPPC11, SBNO1, RAPGEF6, ZNF112, USP53, HIVEP2

Transcription factor: ZFP28 (ZFP28 zinc finger protein)
